intermediate part of r9B
Mus musculus, Enrichr library Allen Brain Atlas

Set type: genes expressed above or below the brain average in a brain structure
Resource: http://www.brain-map.org/

Up-regulated or higher (301):
Setbp1, Elmod3, Hmx1, Abcc6, Pou4f3, Crygs, Pde4b, Pde8a, Cenpk, Npvf, Otog, Aif1, Zbtb6, Ttc34, Myot, Phldb2, Pld5, Spmap2, Ddr1, Ankrd61, Iqck, Rspo3, Atp1b4, Agpat3, Gabrg1,
Xpnpep2, Crispld2, Derl3, Lrrc34, Rpia, Dctd, Klhl25, Fam170a, Pask, Or6s1, Aqp9, Ptpn18, Nod2, Alg9, Sfrp1, Kcnj12, Taar2, Selenov, Prss42, Gemin5, Uck1, Nodal, Parvb, Glt1d1, Adam19,
Kremen2, Apol6, Gjd2, Ptk7, Ccdc34, Pla2g6, Phkg1, Sack1e, Plxnb3, St8sia4, Trp53i13, Zfp750, Slc12a7, Hmgcs2, Pla2g4a, Lcmt2, Olig3, Prss21, Lvrn, Ocm, Adcy10, Hscb, Ptcra, Esr2, Cd302,
Cd46, Agpat2, Aspn, Padi2, Sncg, ZNF408, Hoxa9, Sema5b, Adm, Ccdc66, Pts, Jkamp, C1qtnf6, Zp2, Fam170b, Cradd, Slc5a6, Rasgrp3, Mtap, Slc39a9, Casp8ap2, Vax1, Patl2, Ccdc110, Lipt2,
Atp2c2, Top2a, Krt4, Lgsn, Itga3, Dhrs9, Hus1, Foxi2, Dnai7, Rem1, Gpsm3, Cop1, Tmed5, Rcl1, Poc1b, Gab1, Endog, Calcb, Cnih3, Bace2, Armcx5, Ly75, Cd80, Mrps2, Zfp786,
C16ORF58, Adhfe1, Ppp2r1b, Ikzf1, Ctsw, Eps8l3, Tcfl5, Tinag, Tex28, Traf7, Spopl, Galnt1, Lgals1, Myc, Dut, Txnip, Il21, Prodh2, Tshb, C16ORF62, Bpifa3, Eif4enif1, Cct8, Mc3r, Klf1,
Col22a1, Etv3, Nfatc2ip, Cndp1, Eras, Olfm4, Klhl15, Maml3, Reg3g, Wdr81, Mpz, Sema4a, Abhd10, Trpv1, Ess2, Ift74, Fgf20, Med8, Zfp341, Rsad2, Zfp579, Itpr3, Unc93a, Zfp503, Kcng1,
Sprr1a, Crh, Gpx7, Ndufaf2, Tgm5, Prkab1, Cabp4, Il20ra, Rbbp5, Prph2, Spaca7, Ndufaf1, Rtkn2, Bdkrb2, ZNF665, Spesp1, Gimap8, Sdr16c5, Cenpp, Gramd2b, Slc22a15, Sephs1, Tmf1, Mr1, Frs3,
Ccl17, Adcy7, Rpusd4, Fanca, Tram2, Nipal4, Trmt11, Tbx6, Znrd2, Nfe2l2, Cimap1a, Ptprt, Msh6, Pdpn, Greb1l, Wnt10b, ZNF251, Chm, Slc10a6, Dennd2c, Saxo1, Sycp3, Gsx2, Fam174a, Slc18a3,
Pigw, Trip13, Herc6, Dcst1, Tmc4, Elf4, Brdt, Cnr2, Wnt8b, Sec16b, Mast4, Gbe1, Il12rb1, Aanat, Gba1, Mogat1, Entrep1, Bpnt2, UGT2B28, Iho1, Pex11b, Asb11, Slc25a34, Stk32a, Tas2r138,
Asb2, Slc12a8, Npc1l1, Rnf222, Mki67, Drc10, Mcm3, Pard6g, Fgf15, Aifm2, Abtb2, Rbks, Samd11, Tbx21, Fbxo17, Rtl3, Greb1, Vit, Syt8, Samhd1, Lrrc15, Adamts10, Tmem43, Rims4, Krt35,
Sinhcaf, Or52l1, Kcp, Gprin2, Lrriq4, Ccne2, Catsperb, C10ORF2, Dnajb7, Hnf4a, Fastkd2, H3c8, Abcc2, Slc16a10, Tie1, Odf2l, Dpysl4, Tmem114, Tmem160, Mospd3, ZNF502, Insig1, Vrtn, Zfp513, Slc27a2,
Mad1l1

Down-regulated or lower (300):
Acad10 Add3 Adipoq Aebp2 Agbl5 Agpat1 Agpat5 Alas1 Alk Alkbh7 Amz2 Ankrd7 Apoh Aqp3 Arhgap23 Arhgef5 Arid4a Armcx1 Asgr2 Asrgl1 Atad1 Atad3a Atcay Atf7ip Atn1
Atp6v0d1 B2m B9d2 Banp Bbs9 Bcl7a Blk C10ORF90 C11ORF30 C11ORF54 C19ORF45 C19ORF70 C1ORF54 C2ORF80 C7ORF49 C9ORF78 Ca4 Cavin3 Cbx7 Ccdc125 Ccdc158 Ccdc73 Ccnl2 Cd300e Cd47
Cdk17 Cdk5r2 Cenpe Cenpm CES3 Chl1 Chrdl1 Chrne Chst1 Chst9 Chtf8 Cilk1 Cirbp Clcnkb Copb1 Ctps2 Ctsa Ctu1 Dcaf1 Dcaf12 Dctn5 Dhrs7b Dhx8 Dnaaf4 Dnai4
Dnajb8 Doc2b Dsn1 Ehd2 Ehhadh Eif2ak1 Eif3c Eif3i Eif3m Eif4ebp1 Ell Emilin1 Ep400 Epha10 Epha5 Epyc Erbb3 Erlec1 Esco1 Exoc3 Ext2 FAHD2B Fam133b Fam161b Fam20b
Fancd2 Fbxl12 Fbxo21 Fbxo4 Fcho1 Fkbp11 Fkbp1a Flcn Fmo2 Fndc8 FUT10 Gamt Gapvd1 Gata1 Gga1 Galt Glg1 Gpr34 Gpr39 Gpx8 Grik2 Grk4 Gsg1 Gsk3b Gtf2a1l
Gtpbp6 Hacl1 HIST1H2BO Hs2st1 Hsf5 Iffo2 Ik Irak1bp1 Itga4 Itgb7 Kcnip3 Kcnk16 Kcnk4 Kctd13 Kdelr1 KIAA1324 Laptm5 Large2 Lcn8 Ldb2 Lrp1 Lrpap1 Lysmd4 Macroh2a1 Mad2l1bp
Maff Mapk7 Matn4 Matr3 Med29 Megf6 Mettl25b Mif4gd Miip Mllt1 Mmp10 Mmp12 Mpv17l2 Mrc1 Mri1 Mrpl14 Mrpl16 Mrps16 Naa35 Nagpa Narf Ndufa5 Niban2 Nnat Nono
Nop2 Nox4 Npepps Nudt3 Nup107 Nup88 Olfml3 Ooep Osbp2 Oxgr1 Pabir1 Pank3 Parp6 Pawr Pcdha7 Pcnx1 Pdzd2 Pdzd4 Pdzrn4 Pik3r2 Piwil2 Plekhb1 Polm Ppa2 Prdm16
Prpf6 Prrt4 Psmd14 Pten Ptprz1 Pum2 Rab3a Rac1 Rap1b Rassf10 Rcn3 Rdh16 Rgs13 Rhbdd1 Rnasel Rnf135 Rnf141 Rnf5 Rpe Rpl22 Rrh Rrp7a Rrs1 Sash3 Scn5a
Sdc3 Sdccag8 Senp6 Serpinb11 SERPINB4 Serpinc1 Setd3 Sfrp5 Sh3rf2 Sike1 Siral2 Sirt6 Slc19a3 Slc25a23 Slc27a1 Slc37a3 Slc46a3 Snrnp70 Snx2 Sorcs3 Sox9 Spata1 Spon1 Sqor Srrt
Stk16 Suz12 Synj1 Sys1 Tacc3 Taf4 Taf8 Tbc1d20 Tbcb Tdp1 Tecpr1 Tex13b Tex9 Tia1 Tial1 Tmc8 Tmeff2 Tmem116 Tmem120a Tmem167b Tmem17 Tmem222 Tmem47 Trim17 Trim6
Tsku Txnl4a Uaca Ube2h Ubl7 Usp24 Usp26 Usp32 Usp4 Utp23 Vamp4 Vav3 Vopp1 Wdr83 Wnt3a Wtip Zbtb8a Zc3h10 Zcchc9 Zfand6 Zfp46 Zkscan14 ZNF416 ZNF644 ZNF7
